Organism: Rattus norvegicus
Source: Alliance of Genome Resources disease annotations
Evidence codes: IEA electronic annotation

Associated genes (1):
- Tgif1 (TGFB-induced factor homeobox 1): implicated via orthology, IEA based on TGIF1 (Hsa), Tgif1 (Mmu)

Disease: holoprosencephaly 4
A holoprosencephaly that has material basis in heterozygous mutation in the TGIF gene on chromosome 18p11.
Identifier: DOID:0110880
Synonyms: HPE4
Parent terms: is a autosomal dominant disease; is a holoprosencephaly
